# abnormal sex determination

Organism: Homo sapiens
Source: Harmonizome dataset HPO Gene-Disease Associations
Set type: phenotype
Association: gene-phenotype associations by mapping disease genes to disease phenotypes
Measurement: association by data aggregation

Anomaly of primary or secondary sexual development or characteristics. (Human Phenotype Ontology, HP_0012244)

Genes (9):
MAP3K1 SOX9 WNT4 NR0B1 DHH AKR1C2 CYP11A1 SRY CBX2

Link: http://compbio.charite.de/hpoweb/showterm?id=HP:0012244
